Organism: Homo sapiens
Source: KEA3, STRING library
Content: functional partners from STRING

Associated proteins (1299):
RHOT1, VAV1, ARL5C, SLC19A4P, MYO9A, RHBDL3, ARHGAP32, APPL1, PELI3, IL10RB, REM1, CCL18, TOLLIP, TRIL, WASL, RAP2A, GIMAP8, GDF7, ALDH5A1, IRF3, ALG1L1P, IGLL5, CD28, TSSK1B, NOS2,
PPP1CA, GEM, PIK3CG, DIRAS1, EYA4, PTPRK, RGS10, ARL4C, MAT2A, TYRO3, DUSP5, STRN3, SH3BP2, CCL26, YWHAZ, ZBTB8A, FCGR2A, ARF3, SUSD2, KIF20B, IFNGR1, CCR5, CRB1, SLC2A5, LCP2,
IKBKG, NLRP11, FKBP8, PLCL2, BIRC2, TLR9, TNFSF8, APAF1, MAP2K4, RIT2, PHF24, EGFLAM, PPP5D1P, RHOBTB2, PDE4B, TRAF6, UBE2C, IRF1, FKBP3, ARL16, CBLB, PIK3CB, RND3, CSNK2B, OSM,
PAK4, RAB14, TRIM8, LILRA1, SPP1, DERL3, CDKN2C, MAPK7, CCM2L, PAK2, SLCO3A1, INPP5E, REG3G, ZNF622, RELT, P2RY14, UBE2Z, SMG1, IL33, RHOV, IGHV3-15, FMN1, DSTN, PTGER4, CSF2RB,
SIN3B, RGS18, WHRN, IL1R1, DUSP6, PP2D1, ARL9, BMP4, FZD9, NME8, CD180, SLPI, FGR, LRRC32, FOSL2, INHBC, PTPRH, RGS4, TNF, KLF9, ARL13B, AXIN1, RASL12, GDF5, IL18RAP,
GIMAP1, LEMD3, PPP2R5D, GP9, CYTIP, RGS11, UBE2T, BPTF, GZMH, NFKBIA, FBLL1, CCL7, PIK3R6, LNX2, CD247, TNFSF10, GAD1, AKAP13, OTUD5, RHEB, CD1D, ITPKB, UBE2B, CXCL5, TNFSF11,
IRF8, RGS19, YWHAG, VPREB1, CARD11, ARL5A, PAK5, PLCB4, RAB4A, GPN2, CASP5, SH2D1A, PKM, CCR7, SPNS3, PARVG, DENND1B, SOCS2, VNN1, MPP7, PTPN14, CRKL, PTPN6, GBP2, MYO1F,
RESP18, IRS1, PTPN12, IFNA17, MRPL16, RND2, AQP9, PTPRJ, RGS13, ADAP2, CSF2RA, ERBIN, RAB25, MSTN, UNC93A, FCGR2B, CXCR2, ANKFN1, ARL8A, WAS, IL10, CD36, NLRP1, CISH, PARD3,
RNF216, ZEB2, PPM1F, IL36RN, FZD3, PTGDR, FKBP1C, ARL4D, APOA1, FCN1, HK3, MAPK12, FCAR, FKBP10, HACD4, TP53RK, GJB3, GRAP, RAB2A, OS9, RAB12, LPXN, EFNA1, FKBP1B, HELZ2,
CREBBP, TLR3, E2F4, GAD2, GPT, LRRC70, CASP6, CCDC174, HSPG2, MPHOSPH8, DDX31, PLA2G4A, PLA2G7, ANTXR2, RAB7A, ANKRD17, GRIP1, LY86, CD44, TRAF5, NOD2, BLNK, RXFP2, ALOX5AP, NTF3,
AOAH, IL37, UBE2L3, PDZK1, BRD8, ARF1, THBD, IPCEF1, SYNJ1, CSF2, IKZF1, NGFR, GDF11, PRKAA2, INS, IFNG, HMOX1, DUSP1, NAA25, INHA, PPP3CC, PLBD1, ITGAL, ARHGAP5, RHOC,
IGHV3-11, TSSK3, RPTOR, RGS9, CLEC1B, ITGAX, A1BG-AS1, PAG1, SELE, IRF2, SNRPD2, TLR6, CD177, KIF20A, PLCH1, NACC2, IFIT3, ATG16L1, AGRN, SLC11A2, RGS14, NLRC4, DHX58, HDHD2, OR10J3,
UBE2A, NCF4, MPDZ, CASKIN2, PTPRO, ZIM3, MUC7, INPPL1, CNPY4, SMAD3, RGS5, GPR65, ARL5B, ATP8B4, ZFYVE1, PLCB1, SPON1, LEFTY2, BMP6, TIMP1, C1QB, LSP1, RHOU, PIDD1, PELI1,
TAGAP, NLRP3, CLIC3, GSTO1, TRPS1, RASGRP4, NUDT12, EFNB3, SHC4, BOLA1, DOK6, CCL5, PPP2R5E, FPR3, PARK7, RHEBL1, KDM6B, WEE2, ARF4, PMCH, HRAS, UBE2S, F13A1, BMP2, CLIC4,
KCNMB1, HSPA1A, RPS6KL1, ITSN1, ARL8B, PPEF2, SPACA9, SYK, CD209, CHKA, PI4KA, PIM1, CLEC4A, IL36R, STK11, RPL10, MPP1, GOPC, CLIC6, MX1, CLEC7A, MAP2K3, CXCL1, CHUK, SMDT1,
ARF5, KIF5B, ITPKC, DUSP16, ANKRD42, ABI3, TONSL, S100A9, IL16, ARF6, NHERF1, CCR1, ATXN2L, IRGM, CBL, SLA, DMC1, RALB, FBXW11, NFAM1, IRAK2, CXCL10, TSC22D3, VPS35, UBE2D1,
UBE2N, SLC35B2, RAD51D, HUNK, ALG1, MIB1, PRKCQ, FKBP1A, SOCS6, PRKAA1, TLR8, CHI3L1, TRAF3, STAT5B, ARL17A, SHANK2, APC2, CBLC, CPLANE2, MAP2K1, ETNK1, LONRF2, BTG3, IKBKE, RIPK4,
PPM1N, UBE2O, UBE2L6, BARD1, BCL2A1, PPM1A, SRF, TYROBP, PTGDR2, PPP2R5B, CXCL8, JAK3, FADD, INPP5K, BOLA2B, PPM1D, S100A8, MELK, CCL20, NFKBIE, LINGO3, STAB1, STAT4, SEC61B, PDP2,
SETDB2, SMARCC2, RASGRP2, PRUNE2, IL18R1, ZC3H12A, INS-IGF2, IL1RN, CTSS, NRP1, LCP1, ARG1, PTPRE, UBA7, CARD14, OPN3, PTPN1, PILRA, RHOJ, RAB39A, FKBP7, IFNL1, CNKSR2, UBE2W, EFNA3,
CDC34, RHOH, ARL17B, HSP90AB1, KDM6A, PPP2CA, PTPN21, STAT6, MAPK3, AKT1, PLEKHO2, UBE2I, CLEC6A, SCGB3A2, FGL2, IRF4, IFNGR2, CD300LB, HCK, MAPK11, HLA-DRA, FRS3, GATA3, MAP3K14, ANKHD1,
DIRAS3, PPP2R5C, RGS8, FCGR3A, IL33R, RGS6, PLCZ1, NFKB1, IFNB1, MNDA, HLA-G, ZNF215, LRRK2, PTPRF, CD86, NFKB2, BMP8B, TRIM23, AK7, TNFAIP6, STAT3, ARHGAP35, NCK2, EFNB2, PPM1G,
IFNA2, ALG11, RAB7B, PTPN2, PTPRN, FRS2, TBX21, PTPRR, HS3ST2, CDKN1A, DAPP1, FKBP5, LLPH, PDZD7, CLEC4E, STRN4, SIRPA, IGHV4-38-2, TNFSF13B, KLF12, UBE2G1, CAP1, IL1RAP, VNN3P, S100A12,
CASP4, PASK, CSF1, RASD2, IL13RA1, PTPN18, TMBIM4, FZD1, REL, MS4A14, PPP6C, MRC1, BMP5, MAP3K5, CLIC1, FKBP6, CLIC2, GATA2, NCF2, FRAT1, DUSP12, RGS3, BCL6, HNMT, PPM1K,
RAC3, PIGA, CD40, LTA, DDX41, IL13, IL18, HSP90B1, RAD51C, FOS, UBE2E1, UBE2V1, MYO9B, STK40, CCL4, PI4KB, LEFTY1, AIF1, ITGAE, EP300, PHLPP2, RABL2A, STAT1, NCKAP1L, GIMAP6,
SYNJ2BP, RACGAP1, NGF, LILRA5, JUN, IRF5, MAPK15, NAIP, RHOA, TRAF1, STX11, SLC11A1, PPP3CA, FKBP2, MTOR, UGP2, MAPK13, TMEM156, DOK1, ARHGAP27, YARS1, DNAJC1, ARL4A, SFTPD, PAK3,
TICAM2, MAPK8, AFAP1L2, FABP4, ILKAP, ALOX5, TNFRSF10C, PTPN3, PRKCE, SOD2, PTPRS, TRIB1, RAB11A, MAP3K8, UNC93B1, HAVCR1, MAP3K15, ITGB2, NCF1, EAF2, SLC2A9, CAP2, PSMB10, PLCL1, FKBP14,
IL5, TRADD, ALG2, OTUD7B, MS4A6A, SELP, BMP7, PDZD11, TNIP1, PLCD4, RAD51B, PFKFB4, LRGUK, CFL2, NRAS, DDX55, CD244, PRRT2, DOK4, GPR84, PTPRT, IL38, IRF9, RNASEL, EFNA2,
TRRAP, SAMD5, SMAP2, FRAT2, SIN3A, RETN, MS4A7, TANK, ATN1, ADH5, PTPRM, PPM1E, CRK, ARL3, DOK7, FKBP4, USP32, PLCD1, PTGS2, SCGB2A1, PLCB2, PDZD2, TSSK6, IER3IP1, TRAP1,
GMFG, RAB2B, IGDCC3, IL36G, XRCC3, CCL3, UBE2D2, CCL2, RASL11A, PGLYRP1, PRKCA, RRAS2, ISG15, PHYKPL, EFNA4, PTPN13, SYNJ2, UBE2E3, PKN2, IL9, PDE11A, SCN2A, HSF1, MSRB3, INPP5J,
MMP9, MAGI3, RAC2, TAF7L, RERGL, TLR10, INHBB, CD300A, GYS2, NPSR1, NFKBIB, BIRC6, RNASE2, HACD3, IL1RAPL2, RELB, WDR64, MAP3K6, TRIB2, FN1, PLCG2, GRB2, CCR3, ZFYVE19, NHERF4,
C3AR1, HSF2, APBB1IP, PPM1B, ATXN2, KIAA1614, CD4, RNF41, SMAD2, ITSN2, CETN3, NLRX1, IRF7, IFIH1, CLIC5, TNFRSF1A, CEACAM4, CLEC12B, RELA, CLEC4D, UBE2D4, CSF1R, HPDL, BIRC3, CFLAR,
IFNA21, YTHDC1, PTPRZ1, IL9R, RAB11B, CARD16, MYSM1, GPT2, RNF151, CD80, WEE1, TMED7, MAPK4, FBL, RHOF, CXCR1, P2RX1, PTPRB, RHOQ, KIF5A, ADAM33, NLRP6, CD200R1, UBE2J1, MLXIP,
IL4, CCR6, CFL1, PPOX, NRROS, PTPRQ, PTPN20, RASD1, YWHAE, GJA1, PLCE1, EFNA5, SOCS4, UBE2D3, NEK6, TLR4, BTK, GADD45B, RASL10B, YWHAB, GIMAP5, PTPRN2, ERLEC1, PTPRD, IRS2,
ZNF154, CD69, BMP8A, FKBP11, NOD1, PTEN, FOXP3, PTK2B, IL6, TSLP, RHOBTB1, MAPK6, IGF2, STAB2, IFIT1, TNFAIP3, PARD6G, EYS, CTBP1, RGS7, PARD3B, CD300LF, IRS4, BMP15, PTPRG,
PROS1, PDP1, CLEC2B, FCER1G, ABI1, DDX52, PLEK, FCER1A, YWHAQ, SGK3, INHBE, ARL15, UBE2K, BTRC, SMARCC1, SRGN, SHC3, IL17A, SH2D1B, PLEKHG4B, CLEC10A, PUS7L, TSPAN32, NIM1K, GAPT,
ZBP1, CAMP, KIF13B, CD74, TNFAIP2, SHC1, CRP, PLCD3, KIF23, TBKBP1, TNS1, TRIM22, NUMBL, GRAP2, MAP2K6, RND1, FAM174C, FPR2, CDKN1C, PTPN9, RAP2C, INPP5D, LRRC18, GDF3, ARL10,
TLR5, CACTIN, IL15, ZMAT4, NUMB, TGFB3, ARRDC5, IL10RA, SLC15A3, SCGB1A1, SMC4, RIGI, SSH2, BMP10, PCDH1, HELB, PIK3C3, GDF10, ANKRD44, PPP2CB, MEFV, LILRB3, GDF9, GP1BB, DVL2,
TFEC, CYBB, DIRAS2, SLC2A6, ERAS, TICAM1, SOCS5, CLEC5A, BUB1B-PAK6, NR3C1, ITGB3, DERL2, AXIN2, PLCH2, TNIP3, GDF2, PPARG, GSTO2, SKP1, MAT1A, GAPDH, CD163, OR6S1, TBK1, RHOB,
EGFR, ARL1, HOXA9, LRRC8C, NFKBIZ, IGSF3, RAD51, SOCS3, LRIT3, C5AR1, PARD6B, ETNK2, PDZRN3, NEURL1B, PDE4D, LRIT1, SHC2, PRKCD, LNX1, UBE2U, HSPBP1, BMP3, PRKDC, BIN2, HGS,
UBE2R2, SOCS1, MPO, RGS21, RAC1, RPS27A, OCRL, RAB42, RGS17, PATJ, AZI2, TAB1, ABI2, RRAS, ESRRB, BOLA2, TRAF2, RHOBTB3, IFNAR1, IL2, HLA-DRB1, LEAP2, RAB4B, DNAJC27, SOCS7,
ARHGEF15, NEURL1, ATP6V1E2, TREML4, CCR2, DERL1, IRAK4, ARL6, VAV2, CYLD, IFIT2, ZNF292, RGS12, UAP1L1, CLEC12A, RASL11B, TLR2, PHF11, PPP3CB, CAT, HACE1, NKIRAS1, TSSK4, RASGRP3, ZNF177,
MRAS, SUGT1, PIM3, NODAL, SELL, YWHAH, RIT1, CLIP4, PTPRU, CYTH4, ELF3, PPEF1, ECSIT, PPP5C, HAVCR2, IL1A, ADIPOQ, RGS16, ITGAM, PPP2R5A, RABL2B, CXCL9, LY96, SEC23A, IKBKB,
NQO1, VAV3, ELANE, GRAPL, IL4R, SFN, PELI2, ARL14, CD14, DDO, FZD2, KIF14, MON2, NOX4, BCL3, NBR1, PIK3CD, HIVEP1, CETN1, CASK, DOK2, ICAM1, GDF15, RABGEF1, DVL1,
ORMDL3, SOS1, APC, RNASE3, HMGB1, CD59, ANKRD9, CXCR4, CD40LG, WDFY4, RFC4, UAP1, GNA15, PPM1L, MAVS, GRIP2, TAB3, CXCL3, SEC23B, PTPN22, PTPN4, CIITA, CSF3R, SASH1, SAMSN1,
RASL10A, KCNS3, PIK3R5, SIGLEC9, PTPN23, RAP1B, SVEP1, PPP4C, TGFB2, KIF16B, ATR, TLR1, MAP2K5, C1QBP, ADRB2, CAMK2G, CD93, ATAD2B, IL3RA, GRID2IP, PPP1CB, SLF1, CETN2, GTF3C5, STAT5A,
CXCL11, FCGR1A, PPTC7, FRMPD2, PKLR, UBE2E2, TRIB3, BDNF, ATP7A, CASP1, RALA, ANKRD22, RRAD, DOK5, VSIG4, PLCG1, TAMALIN, AADACL4, NFKBID, SIGIRR, IGF1, FCGR3B, SYNPO2, KIF13A, GDF1,
SASH3, CCL24, PRKCH, PPP1CC, GAK, GYS1, REM2, RHOG, ALOX12B, CXCR3, ZFP69B, CDKN2A, PTPRC, TSSK2, FMNL1, DPP10, FPR1, TGFB1, SAA1, GZMB, SMAD7, DVL3, TRAFD1, SIL1, KLF2,
AMH, CDC42, USH1C, PTER, FKBP9, ACKR2, ACE2, TSC1, ARL11, SHANK1, IL6R, MX2, CTLA4, MYD88, RAP2B, EFNB1, SPI1, TREM1, RGS2, CHKB, NCK1, LY75, JUNB, CSF3, CX3CR1,
HSPA4, CTBP2, RHOT2, HCLS1, GDF6, MAP3K1, OAS1, RAD23B, DOCK2, TNFRSF1B, TLR7, IFNA1, KRAS, MYL9, IL36B, ENTPD1, ADGRG3, CAMKK1, FLT3, PLCB3, RSAD2, ATF3, RGS1, CITED4, PDZRN4,
ARHGAP9, MAP3K3, STAT2, TRAF7, RIPK2, RPL10L, TIRAP, TAB2, SMAD4, HSP90AA1, ALG1L2, SIGLEC5, RHOD, LAMB2, IL1B, MCEMP1, CCL11, PAK1, PDPK1, NTF4, RAP1A, GJB5, OASL, DLG5, CXCL2,
TAF7, SARM1, RPS6KA4, CERS1, MPEG1, TK2, PTPN7, FKBP15, MRPS6, IRAK1, RIPK3, RERG, RGS20, NHERF2, DOK3, CORO2A, MAPK14, RAB39B, RAB44, INPP5B, CCRL2, GAS7, CCL22, ACOD1, PTPRA,
MAP2K2, IGHV3-43D, IL36A, STRN, IL1R2, GPR183, ATG5, PIM2, INHBA, PYCARD, KIF5C, CD274, PTPN11, IFITM3, MEF2C, PARD6A, LILRB2, MIB2, MAPK1, TRAF4, PTPN5, KIT, P2RX7, SPG7

Kinase: IRAK3 (interleukin 1 receptor associated kinase 3)
